abnormal cochlear outer hair cell electromotility
Mus musculus, Mouse Genome Informatics, Mammalian Phenotype annotations of single-gene genotypes

anomalous motility of the cochlear OHCs in response to electrical stimulation; normally, the motile response (i.e. rapid change in length and stiffness of OHCs) is closely coupled to the changing transduction current and provides a region-specific amplification in the movement of the spiral organ that enhances transduction at the IHCs in that specific region of the cochlear spiral, increasing both sensitivity and specificity; electromotility is believed to arise through voltage-gated conformational changes in motor protein (prestin) or proteins located in the lateral wall of the OHC

Identifier: MP:0004435
Synonyms: abnormal electromechanical transduction; abnormal OHC electromotility
Parent terms: is a abnormal cochlear outer hair cell physiology
Child terms with annotated genes: absent cochlear outer hair cell electromotility (1); decreased cochlear outer hair cell electromotility (2)

Genes whose perturbation gives this phenotype (1):
- Slc26a5 (solute carrier family 26, member 5): Slc26a5<tm2Jnz>/Slc26a5<tm2Jnz> PMID:17640919

Further genes annotated to more specific terms (1):
- Thrb (thyroid hormone receptor beta)
